epithelial cell apoptotic process
Gallus gallus, Gene Ontology annotations

Any apoptotic process in an epithelial cell.

Identifier: GO:1904019
Synonyms: epitheliocyte apoptotic process
Parent terms: is a apoptotic process
Child terms with annotated genes: type B pancreatic cell apoptotic process (2); hepatocyte apoptotic process (4); lens fiber cell apoptotic process (1)
Aspect: biological process
Evidence codes: IEA electronic annotation

Genes annotated directly (1):
- NFKBIZ (NFKB inhibitor zeta): involved in, IEA

Further genes annotated to more specific terms (7):
- ATF2 (activating transcription factor 2)
- CASP6 (caspase 6)
- CAPN10 (calpain 10)
- BID (BH3 interacting domain death agonist)
- RYR2 (ryanodine receptor 2)
- SIX3 (SIX homeobox 3)
- GSN (gelsolin)
